# TG(18:2(9Z,12Z)/18:1(9Z)/18:3(6Z,9Z,12Z))[iso6]

Organism: Homo sapiens
Source: Harmonizome dataset HMDB Metabolites of Enzymes
Set type: metabolite
Association: protein-metabolite associations by manual literature curation
Measurement: association by literature curation

Genes (26):
- APOC2 (apolipoprotein C2)
- CEL (carboxyl ester lipase)
- CES1 (carboxylesterase 1)
- DGAT1 (diacylglycerol O-acyltransferase 1)
- DGAT2 (diacylglycerol O-acyltransferase 2)
- GPAT3 (glycerol-3-phosphate acyltransferase 3)
- LIPC (lipase C, hepatic type)
- LIPE (lipase E, hormone sensitive type)
- LIPF (lipase F, gastric type)
- LIPG (lipase G, endothelial type)
- LPL (lipoprotein lipase)
- MGLL (monoglyceride lipase)
- MOGAT1 (monoacylglycerol O-acyltransferase 1)
- MOGAT2 (monoacylglycerol O-acyltransferase 2)
- MOGAT3 (monoacylglycerol O-acyltransferase 3)
- MTTP (microsomal triglyceride transfer protein)
- P4HB (prolyl 4-hydroxylase subunit beta)
- PLB1 (phospholipase B1)
- PLIN4 (perilipin 4)
- PNLIP (pancreatic lipase)
- PNLIPRP1 (pancreatic lipase related protein 1)
- PNLIPRP2 (pancreatic lipase related protein 2 (gene/pseudogene))
- PNLIPRP3 (pancreatic lipase related protein 3)
- PNPLA2 (patatin like domain 2, triacylglycerol lipase)
- PNPLA3 (patatin like domain 3, 1-acylglycerol-3-phosphate O-acyltransferase)
- PNPLA4 (patatin like domain 4, phospholipase and triacylglycerol lipase)

Link: http://www.hmdb.ca/metabolites/HMDB10481
